# THYMUS

Organism: Homo sapiens
Source: Enrichr library TISSUES Experimental 2025
Set type: genes or proteins expressed in a tissue or cell type
Resource: https://tissues.jensenlab.org/Search

Genes (911):
SF3B5, GAPDH, MARCHF5, CEBPB, HSPA8, HCLS1, ATP5MJ, CIAO2B, EML6, SERP1, NEDD8, RPL35A, RNASE1, RTCB, LGALS3, ECHS1, ATP5PD, DBNL, RFTN1, PTP4A2, TAGAP, NDUFV1, ERP29, UBE2S, RPS26,
FYTTD1, PCLAF, FKBP1A, C3, SDR39U1, COQ8A, ABHD17A, PKMYT1, HSP90AB1, RNF40, SPG21, PLPP3, BASP1, EIF4A2, YWHAZ, MSN, CORO1A, PLEKHA7, ALKBH5, IL23A, DBN1, NDUFA12, H2AC21, AKT2, RPS6,
RNF26, IDH3A, UQCRFS1, RNASEH2A, ARPP21, NDUFB1, ANXA6, SF3B2, RPL23, RAG2, DDX39B, RPL5, DCTN3, SEC61B, SRGN, APMAP, FYN, FNBP1, CYFIP2, PTK7, POLM, USP48, COL1A2, SCAND3, HLA-B,
TMSB4X, TRO, DDB1, FKBP1C, PLK1, COL3A1, SSR4, TRPC4AP, COMMD3, DUT, DNMT1, TMSB10, RUBCN, TUBB, COX8A, RNASE3, TXNIP, TMA7, DKK3, ABRACL, AP5M1, EIF3D, GPX4, LSM7, IER5,
SRSF3, RAB1B, DNTT, PSMA6, ADSL, EIF4B, LAPTM4A, RPL13A, DDX39A, MRPL52, NDUFC1, ATP6V0A1, TALDO1, RPL28, VCP, ARGLU1, RPL8, GABARAPL2, TOMM7, SEPTIN9, GGACT, PIK3C2B, ZNF706, RPL3, CLU,
ERH, ATP5MC3, SOD1, ARHGAP30, NACA, MCCD1, RPS3A, EIF4H, PITPNM1, SPCS2, NDUFB4, CSRP1, SH3TC1, EEF2, LETMD1, ETFB, SREBF1, AEBP1, SNX20, ATP6V0C, GBP2, PSMB9, LGALS1, HNRNPUL1, COX4I1,
VEZT, RPLP0, MANF, RPN2, DAZAP2, TRMU, ST13, SET, GRTP1, MZB1, HMGA1, ZBED5, CD247, RHOB, ZNF786, COL6A3, RPL35, COPS7B, ITPKB, PLIN3, ARMCX6, BCL11B, LYZ, PJVK, PPP2CB,
METTL9, TMEM14B, RANBP6, SARAF, ANO9, RBMX, UQCR10, TFPT, U2AF1, CYP2U1, WIPI2, SEPTIN1, EIF5AL1, MAT2B, UBB, GGA2, ARL6IP1, EIF3H, HLA-DRA, SH2D3C, PI4KA, ATP5MK, MED24, LBR, SERPINF1,
RIC8A, COX5B, CD8A, SNRPB, PLP2, RPL10A, ARHGEF10, BTG2, GORASP1, TRA2B, RPS18, SUCLG1, LDHA, IL18BP, YY1, ENG, PSME1, CUTA, CD96, XRCC6, EIF3I, ATP1A4, SNRPG, LUC7L, EEF1A1,
PCNA, ATP5F1D, CD1E, OVOL3, CAMK4, ATP6V0D1, EIF3G, MAP1LC3B, RPA3, PDLIM1, NDUFAB1, SEPSECS, SH3BGRL3, CD99L2, CD5, YWHAQ, ADAR, RAB20, RNF44, AARS2, NDUFS6, TNPO1, TBC1D15, AMMECR1, MYO10,
IGF2, SLC44A2, TIMM8B, HNRNPR, RPS5, PRAM1, MRPL57, CELF1, EIF4G2, HSPA5, EDF1, NCOA4, CCHCR1, PRDX1, MYD88, ATRAID, MOGAT1, IL21R, MBOAT1, DDX24, SNRPF, ATP5PF, ELOVL4, NDUFB2, C1S,
CD74, RING1, POMT1, CARHSP1, RORC, DHPS, HNRNPA1, CCNL2, RAP1B, FUS, HINT1, NAP1L1, LAMP1, CALHM1, HLA-DQA2, SLC25A6, ZC4H2, RPS11, ELP2, PARK7, COG4, NECTIN4, NUP210L, NARS1, TROAP,
PDCD6IP, VIM, TSC2, HMGN1, ARPC5, PFN1, CD81, REC8, TBCA, TSC22D3, ARFGAP2, HMGN2, CNRIP1, VAMP1, DPYSL2, ADAM8, ATP5F1E, ZNF207, ANAPC11, RPL34, COX6C, FASTKD4, PNN, GSE1, AGFG2,
ISCU, TXNL4A, CTBP1, NPM1, BCL2L12, CORO7-PAM16, H4C15, ECM2, COX6A1, RPS3, FBL, CDC42EP4, JUND, ERLN, GOLPH3, SLBP, MSL1, ACTA2, GMFG, NOB1, CDC37L1, RNPS1, ARPC3, CD99, RPS7,
WDR83OS, PRSS16, PRPF8, VAMP8, PCBP2, ZMIZ1, SNX32, TRIM37, P4HB, SPINT2, SPATA9, ANKRD49, CMTM6, CLIC1, ENO1, POLR2L, RPL27A, LGALS3BP, SURF4, WDR82, GSTO1, SFTPA2, GNG5, SNX22, CNPY3,
SRSF1, RPL36AL, CTSV, COX7A2L, UQCRC1, BUB1, NDUFV2, MDH2, UBL5, GRN, PLCD3, SKP1, EPB41L5, KIF23, HNRNPA0, EIF3CL, SFPQ, CENPT, TKT, HLA-E, CSNK2B, PSMB7, S100A4, H2AZ1, UFC1,
TXNL1, NR2C1, TCF7, DDX55, ARHGEF18, SKAP2, GYPC, PNRC1, RPL14, RPL22, PRDX2, LASP1, H3-5, NAMPT, MYC, PSMB3, CNN2, STMN3, TPI1, FKBP5, PPP2R1A, SSR2, ATP7A, SEC31B, YWHAE,
UBE2D3, APOD, SLC25A5, LRP10, ATP5PB, RPS14, DNM2, CAP1, STK26, TOX2, EIF3F, ATP5PO, NPC2, STX17, MAGED1, ARHGAP45, ITM2B, HBG2, TUFM, HSPA1A, H1-10, TFDP2, DEFA3, PLA2G6, RPL4,
WDR6, PSMB6, MAP1S, ROMO1, MORF4L1, DUSP12, NDUFA1, RBBP7, GPATCH3, RBM33, SLC25A38, HAX1, ARRDC2, STARD3, ZNF586, EGR1, CCT3, RTN4, MYH9, RPSA, PRPF38B, HERPUD1, RRM2, UCP2, HNRNPAB,
NDUFC2, AGAP3, TOMM20, CALM3, EEIG1, TNFRSF1A, ARV1, EEF1B2, IP6K2, HDAC1, NDUFAF3, PDAP1, SEC61G, TRPV6, POLR2J3, FAU, TYMS, UHMK1, SDHA, CNBP, S100A8, JPT1, TTK, ZFAND2B, IFI35,
RPL38, TGFBI, MGST3, PPA1, RPN1, RAB23, RPS27A, VTA1, ARL6IP4, SEMA4D, BZW1, PRR13, EIF2S3, GLRX5, RBFOX2, TTBK1, KPNA2, FOS, DYNLRB1, UBC, ITGB2, DAD1, EIF3C, ANKZF1, NGRN,
MMADHC, HNRNPU, CS, GATA3, ATP6V1F, HDAC7, SELENOW, RAG1, TEX35, GIT2, PSMA1, OAZ1, THEMIS, MXRA7, CALM2, RPS24, MYL12A, ATP5F1A, PRKAR1A, YTHDF1, COX6B1, STARD7, CARD8, VPS52, TMBIM6,
PODN, RTRAF, SRP14, RHOA, PSMD4, CLTA, G0S2, DDAH2, RPS4X, PSMG2, PEBP1, ARFIP2, ACAD8, COXFA4, APRT, SRRM2, RPL36A, ACTG1, SRSF9, CSE1L, CCL25, VPS26C, GNB1, HNRNPH1, GDI1,
SNU13, COX5A, SMDT1, RPS15, KARS1, SRRM1, DLGAP5, TP53INP1, MYL6B, LCK, OTUD6B, HNRNPD, PPP1CC, SRP9, TBC1D5, ANP32B, LAPTM5, LAMTOR1, ZGPAT, LAMTOR5, BANF1, OSBPL5, NME2, ERCC3, KIF20B,
MRFAP1, ADA, KRT19, SLC12A7, DYNLL1, CCR9, KAT7, HSPB1, PUF60, AARS1, PDK4, CD6, MGP, ITGB7, ATP5MC2, CELF2, RGCC, NOTCH2NLB, DDX17, VAT1, YBX1, CYTH4, PLAAT4, CCT7, B2M,
TGM2, CXCR4, DCAF6, BRD2, TOP3A, CD1C, SMTN, ZC3H4, MTIF3, PPP1CB, APEX1, MOB4, TPT1, TBCB, UQCRH, LRRC47, MYRF, SRSF5, UQCRB, HSPA1B, PIKFYVE, DDX5, AP2M1, VOPP1, HYOU1,
DHX15, DYM, CHRNA3, MTCH1, ZFP36, EXOSC10, LRRC41, GTF3C5, PRSS8, PRMT7, SPCS1, SNRPA, RNF185, KLF2, STAG3, BLMH, ISG15, RANBP3, RPL18A, H2AX, SDCBP, SUPT7L, NDUFS5, SEC11C, RACK1,
FAM133A, CTSB, DSTN, NDUFB6, SLC25A21, RSF1, HLA-A, SLC29A1, ACTR3, DNAJC9, MYL12B, KRI1, RPL39, CALR, TRIM28, DENND1C, DMTF1, POLR1D, PAICS, AKR1B1, ARHGDIA, EEF1D, APH1A, KRT5, RPS21,
MOV10, TUT1, IKBKE, CAPNS1, CKS2, ACTN1, RPL27, PSME3, SLC35E2B, UQCRQ, CDC123, ENSA, MS4A1, ZNF616, INTS11, NCAPD2, EIF4A3, XPNPEP3, TBC1D17, ITGA4, CYB5R3, SNRPD3, ARF4, NFKBIA, HNRNPC,
STAU1, RNF4, MORF4L2, ALDH2, HSP90AA1, HBA2, KRT14, ATP5F1B, RPL37A, NOA1, SRSF4, TNFSF8, DNAAF3, MRPL23, LIME1, HMGN3, ITM2A, PSMD2, PSMD8, CD52, PHB2, HNRNPA2B1, ARPC2, HSF1, ACD,
RPS9, CXCL12, IFI30, BAG6, PRICKLE4, MTPN, ELOB, CD63, METTL17, ELAVL1, SF3B1, AP2S1, EHD1, HMGB1, VPS51, RPS27L, TUBA1B, CDK2AP1, UBE2E1, RAC2, SEC11A, PSMB1, MRPL13, EVL, TMEM63B,
HLA-C, S100A11, SEC13, EIF1B, EPC1, TMEM59, PTPN1, GSTP1, SAP18, RAB8A, SATB1, AQP3, CYBA, PGK1, COPS6, CAPZB, GANAB, CSTB, ARHGDIB, SEC16A, ELAC2, QARS1, HNRNPK, NDUFB11, COX7B,
ATP1B3, REPIN1, PCSK7, CFAP45, STAT3, FAM170A, NXF1, CXCL9, NOP10, MAN2C1, SCD, MRPL41, IL7R, GTF2A2, SASH3, JTB, GDI2, ZGRF1, IGFBP5, UBE2L6, DST, MARCKS, PTPN7, EIF4A1, CCND3,
GINS2, COX7A2, PTPRC, PPIA, S100A10, WDR1, CHST2, USP32, PRDX5, RPS28, BET1L, STAT6, ILF2, GSTK1, CDCA7L, IL2RG, PSMA4, RPAIN, GOLGA3, IGFBP7, LEF1, ALDH4A1, RSPH10B, TRIR, BEX3,
KRT17, NONO, POLR2G, ZNF28, RPS25, ESD, ACSF2, WDR45B, EIF3K, RCSD1, IDH2, SRSF2, IST1, IER2, H2AZ2, GPX3, PTDSS1, CIRBP, DDR1, GSDMD, NDUFA11, RPL30, WNT3A, UXT, POMP,
RPL11, UBA1, UBE2E3, CLEC2D, NHP2, GABARAP, CST3, ATP5MF, NDUFB9, DNAJC5, CCL19, ANXA5, A2M, RPS8, UBE2C, IRF9, DCAF11, POGZ, SLC51A, CEBPD, UBA52, NOP53, RPL9, HNRNPH2, RPS29,
TLE5, PPIB, FN1, EIF3L, ID2, CD1B, SLC6A17, RAD9A, PSMB2, IFITM1, OR4N4
